microRNA set: anatomical structure development (GO:0048856)
Species: Homo sapiens
Database: miEAA, GO Annotations indirect mature

microRNAs (721):
hsa-let-7b-5p hsa-let-7c-5p hsa-let-7d-5p hsa-let-7e-5p hsa-let-7f-2-3p hsa-miR-1-3p hsa-miR-100-3p hsa-miR-101-3p hsa-miR-101-5p hsa-miR-103a-3p hsa-miR-106a-5p hsa-miR-106b-5p hsa-miR-107 hsa-miR-10a-3p hsa-miR-10a-5p hsa-miR-10b-5p hsa-miR-1178-3p hsa-miR-1180-5p hsa-miR-1183 hsa-miR-1185-1-3p hsa-miR-1185-2-3p hsa-miR-1206 hsa-miR-1207-5p hsa-miR-122-5p hsa-miR-1227-3p
hsa-miR-1236-3p hsa-miR-1237-5p hsa-miR-124-3p hsa-miR-124-5p hsa-miR-1244 hsa-miR-1252-5p hsa-miR-125a-3p hsa-miR-125a-5p hsa-miR-126-3p hsa-miR-126-5p hsa-miR-1262 hsa-miR-1267 hsa-miR-1270 hsa-miR-1271-5p hsa-miR-1273c hsa-miR-1273h-5p hsa-miR-1276 hsa-miR-1277-5p hsa-miR-128-1-5p hsa-miR-128-2-5p hsa-miR-128-3p hsa-miR-1283 hsa-miR-1285-5p hsa-miR-1287-3p hsa-miR-129-5p
hsa-miR-1294 hsa-miR-1298-5p hsa-miR-1303 hsa-miR-1304-3p hsa-miR-1305 hsa-miR-1307-3p hsa-miR-130a-3p hsa-miR-130b-3p hsa-miR-132-3p hsa-miR-1321 hsa-miR-1324 hsa-miR-133a-3p hsa-miR-1343-5p hsa-miR-135b-3p hsa-miR-137-3p hsa-miR-138-1-3p hsa-miR-138-5p hsa-miR-139-3p hsa-miR-140-5p hsa-miR-141-3p hsa-miR-142-3p hsa-miR-142-5p hsa-miR-143-3p hsa-miR-144-3p hsa-miR-1468-3p
hsa-miR-146b-5p hsa-miR-147a hsa-miR-148b-3p hsa-miR-149-5p hsa-miR-150-5p hsa-miR-153-3p hsa-miR-153-5p hsa-miR-154-5p hsa-miR-155-3p hsa-miR-15a-5p hsa-miR-15b-5p hsa-miR-16-5p hsa-miR-17-5p hsa-miR-181a-5p hsa-miR-181b-5p hsa-miR-181d-3p hsa-miR-182-5p hsa-miR-1827 hsa-miR-183-5p hsa-miR-185-5p hsa-miR-187-5p hsa-miR-1909-3p hsa-miR-190a-3p hsa-miR-1910-3p hsa-miR-192-3p
hsa-miR-192-5p hsa-miR-193a-5p hsa-miR-193b-5p hsa-miR-194-5p hsa-miR-195-5p hsa-miR-196a-5p hsa-miR-197-3p hsa-miR-1976 hsa-miR-199a-5p hsa-miR-199b-5p hsa-miR-19a-5p hsa-miR-19b-1-5p hsa-miR-19b-2-5p hsa-miR-200a-3p hsa-miR-200b-3p hsa-miR-200c-3p hsa-miR-203a-3p hsa-miR-205-3p hsa-miR-205-5p hsa-miR-2052 hsa-miR-206 hsa-miR-20a-3p hsa-miR-20a-5p hsa-miR-20b-3p hsa-miR-20b-5p
hsa-miR-21-5p hsa-miR-210-3p hsa-miR-211-3p hsa-miR-211-5p hsa-miR-2110 hsa-miR-2113 hsa-miR-2116-3p hsa-miR-214-3p hsa-miR-215-5p hsa-miR-216a-3p hsa-miR-216a-5p hsa-miR-217-5p hsa-miR-221-3p hsa-miR-221-5p hsa-miR-222-3p hsa-miR-223-3p hsa-miR-224-5p hsa-miR-2277-5p hsa-miR-2355-3p hsa-miR-2355-5p hsa-miR-23b-3p hsa-miR-24-1-5p hsa-miR-24-3p hsa-miR-2467-3p hsa-miR-2467-5p
hsa-miR-25-3p hsa-miR-2681-3p hsa-miR-2681-5p hsa-miR-2682-5p hsa-miR-26b-5p hsa-miR-27a-3p hsa-miR-27b-3p hsa-miR-296-3p hsa-miR-297 hsa-miR-298 hsa-miR-29a-3p hsa-miR-29a-5p hsa-miR-29b-2-5p hsa-miR-29b-3p hsa-miR-29c-3p hsa-miR-301a-3p hsa-miR-301b-3p hsa-miR-302a-3p hsa-miR-302b-3p hsa-miR-302b-5p hsa-miR-302c-3p hsa-miR-302c-5p hsa-miR-302d-3p hsa-miR-302d-5p hsa-miR-302e
hsa-miR-30a-3p hsa-miR-30a-5p hsa-miR-30b-3p hsa-miR-30b-5p hsa-miR-30c-1-3p hsa-miR-30c-2-3p hsa-miR-30c-5p hsa-miR-30d-3p hsa-miR-30d-5p hsa-miR-30e-3p hsa-miR-30e-5p hsa-miR-31-3p hsa-miR-3120-3p hsa-miR-3121-5p hsa-miR-3122 hsa-miR-3123 hsa-miR-3124-3p hsa-miR-3126-5p hsa-miR-3127-3p hsa-miR-3127-5p hsa-miR-3130-3p hsa-miR-3143 hsa-miR-3145-5p hsa-miR-3148 hsa-miR-3149
hsa-miR-3150a-3p hsa-miR-3150a-5p hsa-miR-3150b-3p hsa-miR-3150b-5p hsa-miR-3157-5p hsa-miR-3158-5p hsa-miR-3161 hsa-miR-3162-3p hsa-miR-3170 hsa-miR-3173-3p hsa-miR-3175 hsa-miR-3180 hsa-miR-3180-3p hsa-miR-3180-5p hsa-miR-3184-5p hsa-miR-3189-5p hsa-miR-3190-3p hsa-miR-3194-3p hsa-miR-3196 hsa-miR-3199 hsa-miR-32-3p hsa-miR-32-5p hsa-miR-3200-5p hsa-miR-3202 hsa-miR-320a-3p
hsa-miR-320b hsa-miR-320e hsa-miR-324-5p hsa-miR-328-5p hsa-miR-329-3p hsa-miR-329-5p hsa-miR-335-3p hsa-miR-335-5p hsa-miR-338-3p hsa-miR-338-5p hsa-miR-33a-5p hsa-miR-33b-5p hsa-miR-345-5p hsa-miR-346 hsa-miR-34a-5p hsa-miR-34b-5p hsa-miR-34c-5p hsa-miR-3529-3p hsa-miR-3606-3p hsa-miR-361-5p hsa-miR-3613-3p hsa-miR-3616-3p hsa-miR-3616-5p hsa-miR-3619-5p hsa-miR-362-3p
hsa-miR-363-3p hsa-miR-3650 hsa-miR-365a-3p hsa-miR-365a-5p hsa-miR-365b-5p hsa-miR-3665 hsa-miR-3666 hsa-miR-367-3p hsa-miR-367-5p hsa-miR-3674 hsa-miR-3675-5p hsa-miR-3679-3p hsa-miR-3681-3p hsa-miR-3683 hsa-miR-3689a-3p hsa-miR-3689b-3p hsa-miR-3689c hsa-miR-3689d hsa-miR-369-3p hsa-miR-3692-3p hsa-miR-370-5p hsa-miR-3714 hsa-miR-372-3p hsa-miR-373-3p hsa-miR-374a-5p
hsa-miR-374b-5p hsa-miR-374c-5p hsa-miR-3907 hsa-miR-3912-5p hsa-miR-3913-5p hsa-miR-3922-5p hsa-miR-3925-5p hsa-miR-3929 hsa-miR-3934-5p hsa-miR-3940-3p hsa-miR-3941 hsa-miR-3942-3p hsa-miR-3960 hsa-miR-3976 hsa-miR-409-3p hsa-miR-410-3p hsa-miR-411-5p hsa-miR-412-3p hsa-miR-423-3p hsa-miR-423-5p hsa-miR-424-5p hsa-miR-4252 hsa-miR-4257 hsa-miR-4258 hsa-miR-4263
hsa-miR-4267 hsa-miR-4268 hsa-miR-4270 hsa-miR-4271 hsa-miR-4276 hsa-miR-4278 hsa-miR-4279 hsa-miR-4280 hsa-miR-4284 hsa-miR-4285 hsa-miR-4287 hsa-miR-4289 hsa-miR-429 hsa-miR-4291 hsa-miR-4295 hsa-miR-4302 hsa-miR-4306 hsa-miR-4312 hsa-miR-4316 hsa-miR-432-5p hsa-miR-4325 hsa-miR-4326 hsa-miR-433-3p hsa-miR-433-5p hsa-miR-4418
hsa-miR-4423-5p hsa-miR-4436b-3p hsa-miR-4438 hsa-miR-4441 hsa-miR-4455 hsa-miR-4467 hsa-miR-4469 hsa-miR-4471 hsa-miR-4475 hsa-miR-4476 hsa-miR-4478 hsa-miR-448 hsa-miR-4488 hsa-miR-4490 hsa-miR-449a hsa-miR-449b-5p hsa-miR-449c-5p hsa-miR-450a-1-3p hsa-miR-450a-5p hsa-miR-4510 hsa-miR-4524a-5p hsa-miR-4524b-3p hsa-miR-4524b-5p hsa-miR-4531 hsa-miR-454-3p
hsa-miR-455-3p hsa-miR-4632-3p hsa-miR-4632-5p hsa-miR-4638-5p hsa-miR-4643 hsa-miR-4644 hsa-miR-4645-3p hsa-miR-4646-3p hsa-miR-4649-3p hsa-miR-4649-5p hsa-miR-4659a-5p hsa-miR-4659b-5p hsa-miR-466 hsa-miR-4660 hsa-miR-4662a-3p hsa-miR-4666a-5p hsa-miR-4667-3p hsa-miR-4667-5p hsa-miR-4668-5p hsa-miR-4672 hsa-miR-4677-3p hsa-miR-4684-3p hsa-miR-4685-3p hsa-miR-4688 hsa-miR-4689
hsa-miR-4690-5p hsa-miR-4693-3p hsa-miR-4694-3p hsa-miR-4695-3p hsa-miR-4697-3p hsa-miR-4697-5p hsa-miR-4700-5p hsa-miR-4701-3p hsa-miR-4706 hsa-miR-4708-3p hsa-miR-4709-5p hsa-miR-4710 hsa-miR-4713-5p hsa-miR-4715-3p hsa-miR-4716-3p hsa-miR-4722-3p hsa-miR-4722-5p hsa-miR-4723-5p hsa-miR-4724-3p hsa-miR-4725-3p hsa-miR-4731-3p hsa-miR-4731-5p hsa-miR-4734 hsa-miR-4736 hsa-miR-4739
hsa-miR-4740-3p hsa-miR-4747-5p hsa-miR-4749-5p hsa-miR-4756-5p hsa-miR-4760-3p hsa-miR-4760-5p hsa-miR-4763-3p hsa-miR-4769-3p hsa-miR-4772-3p hsa-miR-4776-3p hsa-miR-4778-3p hsa-miR-4782-3p hsa-miR-4783-5p hsa-miR-4784 hsa-miR-4789-3p hsa-miR-4789-5p hsa-miR-4790-3p hsa-miR-4793-3p hsa-miR-4795-3p hsa-miR-4795-5p hsa-miR-4797-5p hsa-miR-4799-5p hsa-miR-4801 hsa-miR-4802-5p hsa-miR-483-5p
hsa-miR-484 hsa-miR-485-5p hsa-miR-486-3p hsa-miR-488-3p hsa-miR-488-5p hsa-miR-489-3p hsa-miR-491-5p hsa-miR-494-3p hsa-miR-497-5p hsa-miR-5002-3p hsa-miR-5002-5p hsa-miR-5007-5p hsa-miR-500a-5p hsa-miR-501-5p hsa-miR-5010-3p hsa-miR-5011-5p hsa-miR-503-5p hsa-miR-504-5p hsa-miR-508-5p hsa-miR-5087 hsa-miR-509-3-5p hsa-miR-509-5p hsa-miR-5090 hsa-miR-510-3p hsa-miR-512-3p
hsa-miR-513a-3p hsa-miR-513a-5p hsa-miR-513c-3p hsa-miR-514a-3p hsa-miR-514b-3p hsa-miR-5189-3p hsa-miR-5193 hsa-miR-5196-5p hsa-miR-519a-3p hsa-miR-519b-3p hsa-miR-519c-3p hsa-miR-519d-3p hsa-miR-519d-5p hsa-miR-520a-3p hsa-miR-520a-5p hsa-miR-520b-3p hsa-miR-520c-3p hsa-miR-520d-3p hsa-miR-520e-3p hsa-miR-520f-3p hsa-miR-525-5p hsa-miR-526b-3p hsa-miR-532-3p hsa-miR-539-5p hsa-miR-543
hsa-miR-548aa hsa-miR-548ac hsa-miR-548ap-3p hsa-miR-548as-3p hsa-miR-548at-3p hsa-miR-548au-3p hsa-miR-548av-5p hsa-miR-548ay-3p hsa-miR-548az-5p hsa-miR-548bb-3p hsa-miR-548d-3p hsa-miR-548h-3p hsa-miR-548k hsa-miR-548m hsa-miR-548p hsa-miR-548t-3p hsa-miR-548t-5p hsa-miR-548v hsa-miR-548z hsa-miR-549a-3p hsa-miR-555 hsa-miR-556-3p hsa-miR-5571-5p hsa-miR-558 hsa-miR-5584-5p
hsa-miR-5589-5p hsa-miR-5590-5p hsa-miR-561-5p hsa-miR-562 hsa-miR-5680 hsa-miR-5683 hsa-miR-5690 hsa-miR-5692b hsa-miR-5692c hsa-miR-5698 hsa-miR-570-3p hsa-miR-5701 hsa-miR-573 hsa-miR-574-3p hsa-miR-574-5p hsa-miR-576-3p hsa-miR-576-5p hsa-miR-582-5p hsa-miR-586 hsa-miR-587 hsa-miR-590-3p hsa-miR-591 hsa-miR-596 hsa-miR-599 hsa-miR-603
hsa-miR-605-5p hsa-miR-6073 hsa-miR-6077 hsa-miR-6079 hsa-miR-6083 hsa-miR-6127 hsa-miR-6129 hsa-miR-613 hsa-miR-6130 hsa-miR-6132 hsa-miR-6133 hsa-miR-615-3p hsa-miR-6165 hsa-miR-620 hsa-miR-624-3p hsa-miR-624-5p hsa-miR-628-5p hsa-miR-629-3p hsa-miR-629-5p hsa-miR-646 hsa-miR-649 hsa-miR-6499-5p hsa-miR-6501-5p hsa-miR-6511a-5p hsa-miR-6512-3p
hsa-miR-6513-5p hsa-miR-6514-5p hsa-miR-652-3p hsa-miR-653-5p hsa-miR-655-3p hsa-miR-655-5p hsa-miR-656-3p hsa-miR-659-3p hsa-miR-660-3p hsa-miR-661 hsa-miR-664b-5p hsa-miR-665 hsa-miR-671-5p hsa-miR-6720-5p hsa-miR-6721-5p hsa-miR-6722-3p hsa-miR-6727-3p hsa-miR-6728-3p hsa-miR-6729-5p hsa-miR-6730-5p hsa-miR-6731-5p hsa-miR-6732-5p hsa-miR-6733-3p hsa-miR-6735-5p hsa-miR-6736-5p
hsa-miR-6739-5p hsa-miR-6740-3p hsa-miR-6740-5p hsa-miR-6741-3p hsa-miR-6742-3p hsa-miR-6743-5p hsa-miR-6747-3p hsa-miR-6749-3p hsa-miR-675-3p hsa-miR-6750-5p hsa-miR-6754-3p hsa-miR-6754-5p hsa-miR-6756-3p hsa-miR-6758-5p hsa-miR-6763-5p hsa-miR-6768-5p hsa-miR-6769a-3p hsa-miR-6775-5p hsa-miR-6776-5p hsa-miR-6777-3p hsa-miR-6778-3p hsa-miR-6779-5p hsa-miR-6780a-3p hsa-miR-6780a-5p hsa-miR-6780b-5p
hsa-miR-6781-5p hsa-miR-6782-3p hsa-miR-6788-5p hsa-miR-6793-3p hsa-miR-6794-5p hsa-miR-6795-5p hsa-miR-6796-3p hsa-miR-6805-5p hsa-miR-6806-5p hsa-miR-6807-3p hsa-miR-6807-5p hsa-miR-6808-5p hsa-miR-6814-5p hsa-miR-6816-5p hsa-miR-6817-5p hsa-miR-6818-3p hsa-miR-6818-5p hsa-miR-6820-5p hsa-miR-6822-5p hsa-miR-6825-5p hsa-miR-6828-5p hsa-miR-6832-5p hsa-miR-6834-3p hsa-miR-6834-5p hsa-miR-6836-5p
hsa-miR-6838-3p hsa-miR-6838-5p hsa-miR-6843-3p hsa-miR-6845-3p hsa-miR-6847-5p hsa-miR-6848-3p hsa-miR-6849-3p hsa-miR-6851-5p hsa-miR-6853-3p hsa-miR-6855-5p hsa-miR-6856-5p hsa-miR-6858-5p hsa-miR-6867-3p hsa-miR-6867-5p hsa-miR-6868-3p hsa-miR-6870-5p hsa-miR-6872-3p hsa-miR-6875-3p hsa-miR-6875-5p hsa-miR-6876-5p hsa-miR-6878-5p hsa-miR-6879-5p hsa-miR-6881-3p hsa-miR-6882-5p hsa-miR-6884-3p
hsa-miR-6884-5p hsa-miR-6885-5p hsa-miR-6887-5p hsa-miR-6890-3p hsa-miR-6890-5p hsa-miR-6891-5p hsa-miR-6893-5p hsa-miR-6895-3p hsa-miR-7-5p hsa-miR-708-5p hsa-miR-7106-5p hsa-miR-7109-3p hsa-miR-711 hsa-miR-7111-3p hsa-miR-7111-5p hsa-miR-7113-3p hsa-miR-7114-3p hsa-miR-7150 hsa-miR-7151-3p hsa-miR-7151-5p hsa-miR-7154-5p hsa-miR-7155-5p hsa-miR-7160-5p hsa-miR-744-3p hsa-miR-744-5p
hsa-miR-761 hsa-miR-764 hsa-miR-765 hsa-miR-766-3p hsa-miR-766-5p hsa-miR-767-3p hsa-miR-767-5p hsa-miR-769-3p hsa-miR-7702 hsa-miR-7703 hsa-miR-7843-5p hsa-miR-7845-5p hsa-miR-7848-3p hsa-miR-7854-3p hsa-miR-7855-5p hsa-miR-8052 hsa-miR-8054 hsa-miR-8059 hsa-miR-8060 hsa-miR-8061 hsa-miR-8063 hsa-miR-8068 hsa-miR-8072 hsa-miR-8073 hsa-miR-8075
hsa-miR-8083 hsa-miR-8085 hsa-miR-8089 hsa-miR-8485 hsa-miR-873-5p hsa-miR-877-5p hsa-miR-885-3p hsa-miR-885-5p hsa-miR-887-5p hsa-miR-9-5p hsa-miR-922 hsa-miR-924 hsa-miR-92a-3p hsa-miR-92b-3p hsa-miR-93-5p hsa-miR-933 hsa-miR-935 hsa-miR-939-5p hsa-miR-940 hsa-miR-96-5p hsa-miR-98-5p
